Disease: mitochondrial complex II deficiency
Species: Homo sapiens
Database: Rat Genome Database disease ontology annotations
Description: A mitochondrial metabolism disease characterized by a highly variable phenotype. Some patients have multisystem involvement of the brain, heart, muscle, liver, and kidneys resulting in death in infancy, whereas others have only isolated cardiac or muscle involvement with onset in adulthood and normal cognition. It has material basis in homozygous or compound heterozygous mutation in the nuclear-encoded SDHA gene on chromosome 5p, the nuclear-encoded SDHAF1 gene on chromosome 19q, or the nuclear-encoded SDHD gene on chromosome 11q23.
Identifier: DOID:0060537
Synonyms: isolated mitochondrial respiratory chain complex II deficiency; isolated succinate-coenzyme Q reductase deficiency; isolated succinate-CoQ reductase deficiency; isolated succinate-ubiquinone reductase deficiency; succinate CoQ reductase deficiency
Parent terms: is a mitochondrial metabolism disease
Child terms with annotated genes: Mitochondrial Complex II Deficiency Nuclear Type 3 (1); Mitochondrial Complex II Deficiency Nuclear Type 1 (3); Mitochondrial Complex II Deficiency Nuclear Type 4 (1); Mitochondrial Complex II Deficiency Nuclear Type 2 (1)
Evidence codes: EXP inferred from experiment; IAGP association of genotype and phenotype

Genes annotated directly (3):
- SDHA (succinate dehydrogenase complex flavoprotein subunit A): EXP from CTD; IAGP from ClinVar PMID:10746566; IAGP from ClinVar PMID:10976639; 14 more
- SDHAF1 (succinate dehydrogenase complex assembly factor 1): IAGP from ClinVar PMID:25741868
- SDHD (succinate dehydrogenase complex subunit D): IAGP from ClinVar PMID:17102085

Further genes annotated to more specific terms (1):
SDHB
